Organism: Danio rerio
Source: Alliance of Genome Resources curated wild-type expression
Aspect: zebrafish anatomy

Genes expressed here (24):
- tecpr2 (tectonin beta-propeller repeat containing 2): (Hatching:Long-pec, RNA in situ) PMID:41298403
- lzts2a (leucine zipper, putative tumor suppressor 2a): (Pharyngula:Prim-5, RNA in situ) PMID:22057270
- epha7 (eph receptor A7): (Pharyngula:Prim-5, RNA in situ) PMID:8806819; (Segmentation:20-25 somites, RNA in situ) PMID:8806819
- ncam1b (neural cell adhesion molecule 1b): (Pharyngula:Prim-5, immunohistochemistry) PMID:21890892
- gclm (glutamate-cysteine ligase, modifier subunit): (Larval:Protruding-mouth, RNA in situ) PMID:23458150
- fgf8a (fibroblast growth factor 8a): (Pharyngula:Prim-5, RNA in situ) PMID:16934393
- rspo2 (R-spondin 2): (Segmentation:14-19 somites, RNA in situ) PMID:25448983
- foxa2 (forkhead box A2): (Segmentation:26+ somites, RNA in situ) PMID:7600991; (Pharyngula:High-pec, RNA in situ) PMID:7600991; 3 more
- wnt8b (wingless-type MMTV integration site family, member 8b): (Segmentation:20-25 somites, RNA in situ) PMID:7600994; (Segmentation:14-19 somites, RNA in situ) PMID:7600994
- epha4a (eph receptor A4a): (Pharyngula:Prim-5, RNA in situ) PMID:16888233; (Segmentation:14-19 somites, RNA in situ) PMID:14660549
- tpbg1b (trophoblast glycoprotein 1b): (Larval:Protruding-mouth, RNA in situ) PMID:22100263; (Hatching:Long-pec, RNA in situ) PMID:22100263; 2 more
- nup62l (nucleoporin 62 like): (Larval:Protruding-mouth, RNA in situ) PMID:25605329; (Larval:Day 4, RNA in situ) PMID:25605329
- nkx2.2a (NK2 homeobox 2a): (Pharyngula:Prim-15, RNA in situ) PMID:7600991; (Segmentation:14-19 somites, RNA in situ) PMID:7600991; 4 more
- evx1 (even-skipped homeobox 1): (Segmentation:14-19 somites, RNA in situ) PMID:11091087
- atp1b3a (ATPase Na+/K+ transporting subunit beta 3a): (Segmentation:20-25 somites, RNA in situ) PMID:8951667
- shha (sonic hedgehog signaling molecule a): (Pharyngula:Prim-5, RNA in situ) PMID:17531969; (Pharyngula:Prim-5, RNA in situ) PMID:7600991; 6 more
- gli1 (GLI family zinc finger 1): (Pharyngula:Prim-15, RNA in situ) PMID:12620981; (Pharyngula:Prim-25, RNA in situ) PMID:12620981
- epha4b (eph receptor A4b): (Segmentation:14-19 somites, RNA in situ) PMID:7946344
- prox1a (prospero homeobox 1a): (Larval:Day 5, RNA in situ) PMID:39215931; (Pharyngula:Prim-5, immunohistochemistry) PMID:9767161; 1 more
- foxo4 (forkhead box O4): (Pharyngula:Prim-5, RNA in situ) PMID:28154937
- pax6a (paired box 6a): (Hatching:Long-pec, RNA in situ) PMID:12620981
- mag (myelin associated glycoprotein): (Larval:Day 5, RNA in situ) PMID:39215931
- ctnnb1 (catenin beta 1): (Segmentation:14-19 somites, RNA in situ) PMID:8562427
- hes1 (hes family bHLH transcription factor 1): (Segmentation:26+ somites, RNA in situ) PMID:16784739

Structure: forebrain midbrain boundary
The boundary between the diencephalon and the mesencephalon.
Identifier: ZFA:0001367
Synonyms: diencephalic-mesencephalic boundary
Parent terms: is a anatomical entity; is a anatomical line; part of brain
